Organism: Homo sapiens
Source: ChIP-Atlas target genes
Method: ChIP-seq peaks within 1 kb of the transcription start site, averaged over public experiments; at most 1,000 genes are listed

Genes ranked by mean peak score (1000):
NPAS4, IQSEC3, XKR7, SACM1L, PPARD, FUT5, MTRNR2L2, CALD1, CAVIN1, XRN2, HTR5A, L1CAM, GLRA1, LGALS1, CELSR3, MTRNR2L8, VPS72, QTRT2, CCDC191, DENND2B, VTA1, NMBR, STX16, CCDC59, SLC45A4,
SLC22A3, HMGN3, TYW3, CRYZ, MRPL17, RAB37, ARG1, DDX18, CPLX2, PIGM, LYSMD3, SNRPB2, ZSCAN12, BARHL1, GPC1, FGA, NGEF, CHGB, SNAP25, GSPT1, ARNT, CDK5RAP1, PKP4, DHDDS, C2,
TRIM15, RBMS1, MED23, TMEM242, SRSF5, PIKFYVE, EPHA10, STAT3, PLEKHM3, NUF2, PTPN4, CHAMP1, TFG, RFFL, CCDC88A, ECT2, KAT5, CBX2, SCP2, FRA10AC1, IDH1, CRLS1, CLDN19, MRPL44, PANK1,
GTF3C3, ZNF567, PSMF1, C6orf89, HBS1L, IRF9, EIF3H, AJUBA, REV3L, HPCAL1, IL1RN, ABCC6, TK1, COX16, STX18, RHBDD1, NBR1, IRS1, MIA2, IPO4, MAD2L1BP, GTPBP2, ARSB, RCL1, WASHC2C,
DST, BEND6, RFC3, NME1-NME2, NME1, LRRC59, POLR3E, TDRD7, MRPS31, DSTYK, GINS1, FLRT3, NRL, DCAF11, ARHGEF12, PGC, MSRB3, SLC25A51, SLC44A1, SCRT1, SRRM3, OPA1, RBM45, MRPS14, LHFPL5,
KANSL3, DCAF10, AP3S2, TREH, SCFD1, BLOC1S5, RUSF1, SNX17, FAM227B, EIF2B4, DTWD1, DCP1A, MRPS18C, HELQ, SDAD1, NLRC4, ZNF165, RIPK2, TSLIG3B, CHN2, SLC25A21, FASTKD1, N4BP2L2, ENPP1, CCN2,
MTF2, ZDHHC16, EXOSC1, PCNP, TRIM50, PRMT5, KIAA1217, DPY19L4, WDR36, NDUFAF5, ESF1, SST, METTL9, MAPK8IP2, GANAB, RTF2, DMAP1, TBC1D19, RPS7, SPRED2, C4BPB, SLC39A3, INTS12, GSTCD, MTIF2,
RAPGEF6, PLCB1, ZNF12, NOL11, PERP, FAM149B1, ECD, CWC25, AAR2, SMG1, SPRED1, FN1, HAAO, CX3CL1, FGG, ZCCHC3, SMAD7, HEATR5A, MEA1, KLHDC3, RPL38, COPS7B, MTRF1L, NUPR1, PRORP,
PPP2R3C, CSTF1, AURKA, LONP2, ABCC11, FAM220A, CBS, NRSN2, AARS2, HOXA3, FOXA2, MRPS10, KIFC3, C1orf115, ERLEC1, ASB3, TACO1, TSPAN10, NPLOC4, CDC73, CDC27, CCR6, DDX1, NPPB, GMDS,
C8B, ZNF250, RTL10, HPF1, GNB1L, TRIM74, MNAT1, NCOA7, PNO1, SPATA2, NHLRC1, DRG2, RAD54L2, SSBP1, MYCBP2, SF3B6, FAM228B, COMMD2, AHSG, GALM, LDAH, TRIP4, NSUN3, DHFR2, SCARA5,
EXOC2, DNAJB2, ERBB4, KCNK12, TPRKB, FAM107B, CEP68, CHCHD10, MRPL3, GDAP1L1, NDUFS3, KBTBD4, RABGGTA, CPPED1, H4C12, GTF2H2C_2, AMACR, RFC1, RNF114, DNAJC16, STAT1, CDC14B, LLPH, SCAND1, DHX8,
SMG8, PEX3, ADAT2, ITPK1, POLR2J3, AHCY, HP, FEM1A, UQCC6, TEFM, LRP12, TXLNA, HBEGF, PKM, GFOD1, DYNLRB2, PIM1, SLC33A1, OXA1L, MITD1, DTD2, SECISBP2L, NCOA3, RETSAT, NTSR2,
PPIP5K2, GIN1, HEBP2, KCTD5, FKBPL, PTPRN, NEURL2, CTSA, ZNF155, SLC35A3, USPL1, HMGB1, CFAP54, NEK2, CAPN10, KYNU, PSMC1, RBBP5, NUP54, LARP1, ACSM1, GTF2H2C, COPS8, TBPL1, APOM,
RIC1, CCZ1B, RARS1, AQR, AP1AR, MDP1, NUP153, TRDMT1, MYADM, FOXN2, KATNA1, WDR74, NUP107, KRR1, NABP1, AEBP2, CREBL2, ZNF843, GTF2H2, CAPG, ALG10B, HES3, DZIP1, ALKBH3, MED21,
GRPEL2, DNASE1, CCDC92B, MRPL21, IGHMBP2, COPS7A, STN1, TRIM4, PHACTR4, NRTN, GRM1, IFT38, TANK, AGT, MRPL53, MAGOHB, DENND5B, OGDHL, TSEN15, SNRPB, TUFM, TPK1, SH2B1, MTERF1, FBXO34,
ARL8B, TIGD1, TAF11, HIF1AN, GINS3, EIF4E2, TTC4, TADA1, FITM2, SMARCD2, NOTCH2NLC, MOB4, E2F6, RPL37, TRMT6, MTLN, MCM8, TRAK2, STRADB, SEC22B, EXD2, YWHAB, RNF19A, HPR, ZNF830,
CNN3, CCT6B, NDUFAF1, CCNL1, CTNNB1, NSFL1C, RWDD1, RANBP2, CTU1, RCOR1, MRPL39, MRPL16, PAFAH2, GSTA4, FBXO33, COMMD1, PCBP2, PPM1H, RBM28, GOT2, TMEM123, CHI3L2, CFB, CFAP69, ZNF23,
SLC22A9, NAPG, PCK1, IFNLR1, CA5A, SHTN1, TOP3B, NAT8, KDM1A, ITPR2, INO80B, GSTO1, ZKSCAN8, LRRC37A3, DRAP1, CCDC83, C11orf68, WTAP, TRAPPC4, SOD2, RPS25, MRPL58, VPS45, TATDN3, NSL1,
DDC, TTC3, SIK2, NOL7, HIBCH, CCNC, FOXJ3, NECAP2, UTP3, UGGT1, TMEM101, CCL20, ZNF391, FZD5, CRB1, TERF2IP, KARS1, CGRRF1, RNF213, NAGLU, MRPL40, HIRA, G2E3, ZNF341, SEC23A,
CWF19L1, PERCC1, KRTAP3-1, DAGLB, CCDC174, CUL7, TMEM230, SHLD1, SEMA4G, FCHO2, NOP9, DHRS1, HECTD1, CCAR2, ITGB3BP, ISG15, H4C3, EFCAB7, LPIN3, RAB5IF, PET117, KAT14, EIF2D, ASF1A, TMEM9,
CHRNB2, TRIB1, PSMG4, TRAPPC6B, RTTN, SCRT2, NFE2L2, NAA20, MFF, LAMTOR5, DNAJC19, GAMT, DNMT3A, THBS4, MTX3, CYB5R4, EIF3F, KIF15, KIAA1143, RPS20, MRPL33, H4C11, GFM1, CDK12, SEH1L,
POT1, MYL12B, THADA, FIGN, VTN, STMN3, SARM1, PDZD9, JADE1, ETV4, RPF1, PON3, COBLL1, ANKRD1, ALDH3A2, VIRMA, UNC80, CCT4, RAD50, POLR2C, IQGAP2, AKTIP, ABI2, USP30, RNF43,
TPD52L1, PCK2, NR0B2, LSM5, STK17A, CANT1, TBL1X, RAB17, GREB1, PTBP1, NKD1, DNAJC6, HUS1, EDC4, UBOX5, FASTKD5, BDH1, EDEM2, RPTOR, C17orf75, ZNF337, KIFAP3, ATXN2L, ATXN1, ANKS4B,
SCD, WWOX, METTL2A, RFESD, R3HCC1, AGK, TMA16, SYN3, IL15RA, CTNNBL1, MMP24, MARCHF4, CDC16, SRSF4, SP140L, STEAP1, TMEM140, TAF1C, A2M, UBA5, TAS1R1, STPG1, SF3A3, NOL9, NKAP,
NIPAL3, ATP5MC2, SAR1B, NFKBIA, HNMT, DNAJC24, DCDC1, ATR, PDK2, SRP54, F2, EAPP, IDH3B, PLOD2, LARS2, FRS2, DSP, PMPCB, PSMD3, PLS1, WBP1, MMADHC, USP54, DUS1L, CLEC16A,
CCDC107, RNF31, PSME2, HPCA, OSBPL9, RRP15, ETFBKMT, COMMD6, ZNF225, THRAP3, F7, CLPX, AGMAT, ZNF205, LOC101928764, ZNF367, SEZ6, DUS2, DDX28, NMT1, DCAKD, CYP4F3, ZNF25, SERPINA11, RAB11FIP3,
MLLT10, CD300LG, ANK1, PUS10, PEX13, SACK1D, SNRPE, NDUFAB1, MAL2, SLC12A5, MARCHF7, HSD17B11, ZNF212, VASP, DYNC1I2, CC2D2A, ZSCAN9, PYROXD1, PPP4R3B, ATP7B, ALG11, ZCCHC4, TXNDC11, OSBPL6, GORASP2,
ERAL1, MRPS16, CTR9, WDR11, SEPTIN9, HERC5, RPL27, PPP1R11, VEZT, TSFM, TOX4, RPP14, RAB2B, MCCC1, HTD2, FGD6, FBXO5, RBM17, KLLN, TMC7, PTK6, POLDIP3, HS3ST2, KLF11, TBP,
PSMB1, VGF, NID1, KLHL20, WDFY1, PDE1C, NUTM1, NOP10, MANBAL, KIF16B, JAML, H4C15, H4C14, POLR3B, GLS, DYNLT2, ERMARD, DCT, TFIP11, PPARGC1A, POLR1H, BNIP1, WDPCP, TRMU, NSA2,
MDH1, HDDC2, GFM2, G6PC3, SOS1, RIN1, RPE, NAA80, LEMD3, HYAL3, APOC3, LYZ, CMTR1, TSSC4, SRARP, RNF149, RALGAPA1, CYP20A1, BUB1, TIGD2, SERPINE1, UCHL5, RO60, METTL24, TNFAIP3,
PRKCE, MDC1, TCIRG1, PIK3R1, MRPL1, RRP1B, MRPL38, HSF2BP, DENND4A, ARL14EP, VRK2, MBNL2, CDIP1, SH3TC2, AKAP1, TNFSF4, GNAI2, FANCD2, NET1, GALK2, COPS2, CEP135, VPS25, TMEM170A, MOGAT3,
USP40, SLC24A1, PTPN18, MAZ, INTS14, DHX16, DHRS4, SMG5, PARP2, DYNC2I1, MAD2L2, CEP120, C4B_2, C4B, TOB2, TAF3, LZTFL1, HAL, COMMD9, ARL6IP1, RPS15, KDF1, H4C8, CFAP418, BRF2,
PKIG, GMCL1, CLDN14, CCDC144A, VCPKMT, UFL1, SCGN, EPRS1, CEP170B, RNASEH1, HEMK2, TTC14, IL27, GORAB, TBL3, NOC3L, MPHOSPH6, RBM12, RBL2, FAM133B, CPNE1, CAPRIN2, TCF19, PRPF19, ISOC1,
INO80C, CCHCR1, CAB39, C3, ZSCAN16, ZNF286A, STAM2, AMOTL2, NOL10, CHD8, CBLL1, TEX14, SELENOP, RBPJ, RAP2B, RAD51C, MTMR9, MFAP3, HINT3, FAM114A2, BDP1, SVOP, SVIP, MAMSTR, ZSCAN30,
LATS1, GNG4, TTI2, TMEM181, SNX5, MGME1, ESCO1, CSTPP1, ATRN, SEC14L1, RNF39, NUP35, WFDC3, SDHAF3, LAMP1, DNTTIP1, YARS1, SLC51B, S100PBP, MRPS23, C14orf119, ACIN1, SERPINI1, PDCD10, ORM1,
LSM6, KDSR, TXNL1, SOX6, RNF168, RBSN, PPIH, NSUN5, ADAMTS6, PTRHD1, CENPO, SERPIND1, CRYM, C8A, POLD3, GOSR1, TSLIG3C, EMD, CHMP6, ZNF573, PREPL, MRPS18A, CAMKMT, ACTN1, ZNF570,
ZNF569, ZGRF1, TOMM22, NDUFAF6, LARP7, GEMIN2, SPATA4, LFNG, H4C2, RGPD8, RGPD5, PARL, ZNF444, UBR4, KRT8, SCNM1, PTCHD4, MCOLN1, LYSMD1, INAVA, DDX42, CCDC47, TP53I3, RBM42, MIA3,
GLT8D1, DYM, CHMP2B, ZKSCAN4, PUM3, MGST2, HPN, ERCC6L2, CRBN, CD8A, TMEM41A, SURF6, SLC35D1, NDUFS7, HNRNPD, DPP8, DLAT, YTHDC1, TMEM186, SMARCAL1, SLC7A6OS, PRMT7, PMM2, LRP2BP, DNAH14,
ANKRD37, ABHD12, TRMT61B, MAP1LC3B, FBXO31, ZNG1B, VAMP4, SPTLC1, NDUFA12, MZT2A, COPS4, STEAP2, MRPL45, KIAA1586, TAP2, LRRC47, GINM1, EIF3E, TAMM41, STK4, SMIM8, SIRT4, RNMT, PCSK9, OS9,
NCOA5, ICE2, FRG1, MIMS1, CSNK2A1, VPS36, TM9SF1, SIRT5, SH3GL1, MAT2A, FAAH, AGPS, ZER1, TRAPPC10, SLC30A6, NDUFB7, FANCL, EXOSC3, CMTR2, SRFBP1, MIPOL1, LEMD2, PDE11A, PALMD, AVPI1

Factor: LCOR (ligand dependent nuclear receptor corepressor)
